Phenotype: superior posterior slope
Species: Drosophila melanogaster
Database: FlyBase phenotype annotations (phenotypic class, or the anatomical structure affected)
Description: Superior (dorsal) part of the posterior slope. It lies behind the great commissure, gorget and vest and below the inferior clamp and inferior bridge. It has no clear glial boundary with the surrounding neuropils.
Identifier: FBbt:00045040
Synonyms: dorsal postcommissural VMC; SPS; VMCpod
Parent terms: is a synaptic neuropil subdomain; part of posterior slope

Genes whose perturbation gives this phenotype (1):
- inc (insomniac): inc<f00285> PMID:38498719
